Organism: Homo sapiens
Source: GenCC gene-disease validity submissions

Genes (1):
- LRBA (LPS responsive beige-like anchor protein): definitive (autosomal recessive, ClinGen) PMID:22608502 PMID:22721650; strong (autosomal recessive, Genomics England PanelApp); strong (autosomal recessive, Labcorp Genetics (formerly Invitae)) PMID:22721650 PMID:25468195; supportive (autosomal recessive, Orphanet) PMID:22608502 PMID:25468195; 2 more

Disease: combined immunodeficiency due to LRBA deficiency
Identifier: MONDO:0013863
